# mitotic chromosome condensation

Organism: Xenopus laevis
Source: Gene Ontology annotations
Aspect: biological process
Evidence codes: IEA electronic annotation; ISS sequence or structural similarity

The cell cycle process in which chromatin structure is compacted prior to and during mitosis in eukaryotic cells.

Genes annotated directly (1):
- smc4.L (structural maintenance of chromosomes 4 L homeolog): acts upstream of or within, ISS

Genes annotated directly: acts upstream of or within, IEA (5):
- ncapd2.S (non-SMC condensin I complex subunit D2 S homeolog)
- ncapd3.L (non-SMC condensin II complex subunit D3 L homeolog)
- ncapg.L (non-SMC condensin I complex subunit G L homeolog)
- ncaph.L (non-SMC condensin I complex subunit H L homeolog)
- ncaph.S (non-SMC condensin I complex subunit H S homeolog)

Identifier: GO:0007076
Parent terms: is a chromosome condensation; is a mitotic cell cycle process; part of mitotic sister chromatid segregation
